# transcription-coupled nucleotide-excision repair

Organism: Canis lupus familiaris
Source: Gene Ontology annotations
Aspect: biological process
Evidence codes: IBA biological aspect of ancestor; IEA electronic annotation

The nucleotide-excision repair process that carries out preferential repair of DNA lesions on the actively transcribed strand of the DNA duplex. In addition, the transcription-coupled nucleotide-excision repair pathway is required for the recognition and repair of a small subset of lesions that are not recognized by the global genome nucleotide excision repair pathway.

Genes annotated directly (1):
- UVSSA (UV stimulated scaffold protein A): involved in, IBA; IEA

Genes annotated directly: involved in, IEA (5):
- ELOF1 (elongation factor 1)
- ERCC6 (ERCC excision repair 6, chromatin remodeling factor)
- ERCC8 (ERCC excision repair 8, CSA ubiquitin ligase complex subunit)
- POLR2I (RNA polymerase II subunit I)
- XAB2 (XPA binding protein 2)

Identifier: GO:0006283
Synonyms: TC-NER; transcription-coupled NER; transcription-coupled repair
Parent terms: is a nucleotide-excision repair
